microRNA set: RNF11
Species: Homo sapiens
Database: miEAA, NPInter precursor

microRNAs (2):
- hsa-mir-150
- hsa-mir-210
